Disease: hereditary folate malabsorption
Species: Mus musculus
Database: Alliance of Genome Resources disease annotations
Description: A vitamin metabolic disorder characterized by impaired intestinal folate absorption and impaired transport of folate into the central nervous system resulting in megaloblastic anemia, diarrhea, immune deficiency, infections, and neurologic deficits that has material basis in homozygous or compound heterozygous mutation in the SLC46A1 gene on chromosome 17q11.2.
Identifier: DOID:0111678
Synonyms: congenital defect of folate absorption; congenital folate malabsorption; folic acid transport defect; SLC46A1-RELATED CONDITION
Parent terms: is a vitamin metabolic disorder; is a autosomal recessive disease; is a folic acid deficiency anemia; is a Malabsorption Syndromes
Evidence codes: IEA electronic annotation

Associated genes (1):
- Slc46a1 (solute carrier family 46, member 1): implicated via orthology, IEA based on SLC46A1 (Hsa)
